Phenotype: anchor cell invasion variant
Species: Caenorhabditis elegans
Database: WormBase phenotype annotations
Description: Any variation in the process by which the gonad anchor cell makes contact with vulval cells in order to create a uterine-vulval connection. In C. elegans, this includes the loss of the basement membranes between these cells and the crossing of the basolateral portion of the anchor cell through this gap.
Identifier: WBPhenotype:0001652
Parent terms: is a vulva uterus connection defective

Genes whose perturbation gives this phenotype (16):
- unc-34 (VASP tetramerization domain-containing protein;VASP_tetra domain-containing protein;WH1 domain-containing protein): (allele) WBPaper00032446
- pat-4 (Integrin-linked protein kinase homolog pat-4): (RNAi) WBPaper00035117
- pat-3 (Integrin beta pat-3): (RNAi) WBPaper00035117; (RNAi) WBPaper00043893
- vab-10 (Calponin-homology (CH) domain-containing protein;GAR domain-containing protein;Microtubule-actin cross-linking factor 1;Nesprin-1;Spectrin beta chain): (allele) WBPaper00046146; (RNAi) WBPaper00046146
- egl-43 (Zinc finger protein egl-43): (RNAi) WBPaper00028986; (RNAi) WBPaper00030769; (RNAi) WBPaper00045639
- unc-40 (Netrin receptor unc-40): (allele) WBPaper00032446
- hlh-2 (Helix-loop-helix protein hlh-2): (allele) WBPaper00039950
- fos-1 (Transcription factor fos-1): (allele) WBPaper00039950; (RNAi) WBPaper00026611; (RNAi) WBPaper00032446
- unc-60 (Actin-depolymerizing factor 2): (RNAi) WBPaper00045029
- unc-6 (Netrin unc-6): (allele) WBPaper00032446
- ifd-2 (Intermediate filament protein ifd-2): (RNAi) WBPaper00046146
- ifc-2 (IF rod domain-containing protein;Intermediate Filament, C;Intermediate filament protein ifc-2): (RNAi) WBPaper00046146
- him-4 (EGF-like domain-containing protein;Ig-like domain-containing protein): (allele) WBPaper00035117; (RNAi) WBPaper00046146
- ifd-1 (Intermediate filament protein ifd-1): (RNAi) WBPaper00046146
- ina-1 (Integrin alpha ina-1): (allele) WBPaper00035117; (RNAi) WBPaper00035117
- tln-1 (FERM domain-containing protein;I/LWEQ domain-containing protein;Talin central domain-containing protein): (RNAi) WBPaper00035117
